Arformoterol
Homo sapiens, DSigDB

Evidence: approved drug, PubChem bioassay activity

Targets (3):
- ADRB2 (adrenoceptor beta 2): EC50 0.000316 uM; EC50 0.0004 uM; EC50 0.000501 uM; EC50 0.0013 uM
- ADRB1 (adrenoceptor beta 1): EC50 0.03981 uM; EC50 0.086 uM
- ADRB3 (adrenoceptor beta 3): EC50 0.02512 uM
